Set: Carbohydrate Catabolic Process (GO:0016052)
Species: Homo sapiens
Database: Enrichr library GO Biological Process 2026
Set type: genes annotated to a Gene Ontology biological process
Resource: http://www.geneontology.org/

Genes (43):
- ALDOA (aldolase, fructose-bisphosphate A)
- ALDOB (aldolase, fructose-bisphosphate B)
- ALDOC (aldolase, fructose-bisphosphate C)
- AMY2A (amylase alpha 2A)
- CTBS (chitobiase)
- ENO1 (enolase 1)
- ENO2 (enolase 2)
- ENO3 (enolase 3)
- ENO4 (enolase 4)
- ENOSF1 (enolase superfamily member 1)
- GAPDH (glyceraldehyde-3-phosphate dehydrogenase)
- GAPDHS (glyceraldehyde-3-phosphate dehydrogenase, spermatogenic)
- GBA3 (glucosylceramidase beta 3 (gene/pseudogene))
- GCK (glucokinase)
- GPI (glucose-6-phosphate isomerase)
- HK1 (hexokinase 1)
- HK2 (hexokinase 2)
- HK3 (hexokinase 3)
- HKDC1 (hexokinase domain containing 1)
- LDHA (lactate dehydrogenase A)
- MAN2B2 (mannosidase alpha class 2B member 2)
- MAN2C1 (mannosidase alpha class 2C member 1)
- MANBA (mannosidase beta)
- NAGA (alpha-N-acetylgalactosaminidase)
- NEU1 (neuraminidase 1)
- NEU2 (neuraminidase 2)
- NEU3 (neuraminidase 3)
- NEU4 (neuraminidase 4)
- PFKFB1 (6-phosphofructo-2-kinase/fructose-2,6-biphosphatase 1)
- PFKFB2 (6-phosphofructo-2-kinase/fructose-2,6-biphosphatase 2)
- PFKFB3 (6-phosphofructo-2-kinase/fructose-2,6-biphosphatase 3)
- PFKFB4 (6-phosphofructo-2-kinase/fructose-2,6-biphosphatase 4)
- PFKL (phosphofructokinase, liver type)
- PFKM (phosphofructokinase, muscle)
- PGAM2 (phosphoglycerate mutase 2)
- PGAM4 (phosphoglycerate mutase family member 4)
- PGK1 (phosphoglycerate kinase 1)
- PGK2 (phosphoglycerate kinase 2)
- PGM1 (phosphoglucomutase 1)
- PKLR (pyruvate kinase L/R)
- PKM (pyruvate kinase M1/2)
- TPI1 (triosephosphate isomerase 1)
- UCP2 (uncoupling protein 2)
